# Thyroid nodule

Organism: Homo sapiens
Source: Human Phenotype Ontology gene annotations

A nodular lesion that develops in the thyroid gland. The term "thyroid nodule" refers to any abnormal growth that forms a lump in the thyroid gland.

Genes with this phenotype in their diseases (6):
- AKT1 (AKT serine/threonine kinase 1): Cowden syndrome 6 (OMIM:615109, 1/2)
- APC (APC regulator of Wnt signaling pathway): Familial adenomatous polyposis (ORPHA:733, frequent)
- DICER1 (dicer 1, ribonuclease III): Embryonal Rhabdomyosarcoma 2 (OMIM:180295)
- FLCN (folliculin): Birt-Hogg-Dubé syndrome (ORPHA:122, occasional)
- PRDM10 (PR/SET domain 10): Birt-Hogg-Dubé syndrome (ORPHA:122, occasional)
- RET (ret proto-oncogene): multiple endocrine neoplasia type 2A (OMIM:171400, 2/2)

Identifier: HP:0025388
Parent terms: is a Abnormal thyroid morphology
